# response to ultrasound

Organism: Bos taurus
Source: Gene Ontology annotations
Aspect: biological process
Evidence codes: IEA electronic annotation

Any process that results in a change in state or activity of a cell or an organism (in terms of movement, secretion, enzyme production, gene expression, etc.) as a result of an ultrasonic stimulus.

Genes annotated directly (1):
- KCNK4 (potassium two pore domain channel subfamily K member 4): involved in, IEA

Identifier: GO:1990478
Parent terms: is a response to mechanical stimulus
